16024625-SuppTable2b
Homo sapiens, Harmonizome dataset GeneSigDB Published Gene Signatures

Study: PMID:16024625
Link: http://genesigdb.org/genesigdb/signaturedetail.jsp?signatureId=16024625-SuppTable2b
Set type: PubMedID
Association: gene-PubMedID associations by PubMedID of publication reporting gene signature
Measurement: association by data aggregation

Genes (18):
TNC, CCN1, EIF5, MSX1, CCNE1, ARIH2, CLIC4, SLC7A11, ASNS, SUGCT, GTF2H1, HMGB3, CDC5L, KCNJ8, HSD3B1, AP3M2, ETV5, NEUROD6
